Transcription factor: IRX4 (iroquois homeobox 4)
Species: Homo sapiens
Database: ChEA3 tissue library, fibroblast
Content: genes co-expressed with the factor in samples of this tissue

Co-expressed genes (300):
PNLIPRP3, SSU72P6, MBD3L3, RP11-402P6.9, NR5A1, TBL1YP1, KRT8P38, IFITM5, MMD2, RP11-804H8.5, RP13-75G22.1, KRT127P, RP11-274M17.1, PRAMEF12, BTBD6P1, RP11-265G8.3, MESTP4, GPR87, P2RX2, ST13P21, KRT18P47, CHCHD3P1, ARHGAP36, ABHD17AP9, RP11-467L19.11,
RPL7P4, AC004941.5, SALL1P1, WIZP1, RPS2P24, RP11-356M20.1, SLC35G3, RPL9P5, RBMXP4, PPP1R2P6, TPT1P3, RP4-764D2.1, RP4-682E18.1, HMGB1P16, RPL23AP26, SFN, RP11-613G13.1, KRT5, MTCO1P31, HNRNPCP10, COL17A1, VDAC2P3, RP11-718B12.1, EXOC5P1, RP11-58A17.2,
TNS4, KRT17, RP1-101G11.2, GHSR, GAPDHP76, H3C9P, AC025750.5, SDR16C5, FGFBP1, TP63, DMRTA2, RPS15AP24, AC004938.5, SERPINB5, GJB6, SHISA7, NRAP, RPS4XP18, IGBP1P3, LHX3, ITGB6, RP11-482L11.1, GNA15, ARL6IP1P2, FAT2,
RPS26P2, PKP1, SOD1P3, CTB-187L3.1, RP4-575N6.2, ATP5F1BP1, CELF3, EEF1GP5, PCDHA1, IFNK, JAG2, ASCL2, KLHL1, EIF4BP3, RPRML, RP11-578F21.13, RP11-244N20.7, LAMC2, TRIM29, LAMA3, IRF6, UBBP3, RP11-419M24.4, RP11-544A12.5, EIF4A2P1,
FXYD3, WWP1P1, CHCHD3P2, GABRD, RP11-163G10.2, RP5-1125M8.3, KRT14, MTND5P19, RPL12P40, S100A2, AC004159.1, LAMB3, RP11-466F5.9, AP3B2, LAD1, SIX6, RP11-174O3.1, LGALS7, HNRNPKP5, DSC3, EEF1GP8, POMC, RP11-64K12.1, KLK9, HMGB1P26,
RPL23AP64, HEPHL1, TOMM20P4, RPL7P10, FRG2DP, HSPA8P4, ALOX5, RP5-837M10.1, GS1-542M4.3, ANXA8, CTB-31N19.2, RP11-5A11.1, RP11-42O15.2, DRD2, GSTO3P, OR56A1, LRRTM3, RP11-219G10.1, KRT16P4, KLHDC8A, GRPEL2P2, FRG2IP, QRFPR, HSPA8P11, RP11-416L21.1,
GOLGA2P9, PA2G4P2, CDK5R2, KRT6A, KRT75, TRIM43B, IGHV3-35, OR2AF1P, RP4-595K12.1, RP11-597A11.4, RP11-864G5.7, RP11-152C15.1, CD1B, SUDS3P1, INSM1, RPL18AP16, CTD-2160D9.1, CHD5, RP11-8J23.1, S100A14, RP11-286N22.8, CTD-2013N17.1, RP11-389O22.5, REM1, MPZL2,
RP11-160C18.2, KRT16P6, HID1, MST1R, RPL12P43, HNRNPA1P66, WFDC5, UBE2L4, OVOL2, RP11-440L16.1, RAP1AP, ANXA8L1, DSG3, GJB5, RP11-325O24.2, HCAR2, RP11-215A21.2, CTD-2015B23.2, RP11-75A5.1, UBDP1, RP11-506K19.2, RPL7AP73, RP4-791C19.1, KRT6B, ITGB4,
AC138649.1, RP11-502M1.1, MAGEE2, TNPO1P3, PAICSP7, OR51F4P, GJB3, CBX1P2, TMEM132E, HORMAD1, RP11-69M1.3, RP11-483K5.2, RP11-603B24.2, SLC31A1P1, ACTG1P21, ATP5PBP6, XPOTP1, RPS8P3, FTH1P16, RP1-232L24.4, CFAP47, RP13-228J13.6, HSPA8P20, MTATP6P31, WFIKKN2,
DHX9P1, POTEJ, GPHB5, RP5-972B16.2, KCNH7, CTD-2666L21.3, PKP3, XXBAC-BPG299F13.15, TFCP2L1, RP11-328P23.3, KRT18P46, RPL7P20, RPL7P6, RPL30P4, IGLV3-17, TACSTD2, AFAP1L2, KRT16P5, DEFB136, MED28P7, GALNT3, ATP5PBP2, SERTAD4BP, CERS3, ARPC3P5,
AC006427.2, SLC35E1P1, RP11-39C10.1, RP11-347C18.1, USP12PX, TUBB8P9, EEF1DP5, AL022345.11, OR5AZ1P, GFRA2, WASF4P, RPSAP21, GPD1, CTBP2P6, CALML3, RP11-277B15.1, SKAP1, TBC1D3B, RP11-3L10.3, LA16C-3G11.7, RTN1, RPL4P3, GAL3ST3, RP11-1195F20.7, RP11-286H14.4,
TAGLN3, RP11-118M12.1, RP11-49G2.4, TRAV41, RP11-324J13.1, AC093162.5, SPRR1B, PLA2G12AP1, MTRNR2L13, CLCA2, RP11-685B14.1, NF1P12, RP11-589M2.1, RP11-347H15.2, C1orf116, FITM1, CXorf49, CXorf49B, SPTBN4, EVPL, CFL1P8, ST13P10, B3GNT3, DSG1, OR5M4P
